Gene list: enzymatic
Species: Homo sapiens
Database: Harmonizome dataset GeneRIF Biological Term Annotations
Set type: biological term
Association: gene-biological term associations from literature-supported statements describing functions of genes
Measurement: association by literature curation

Genes (456):
SRPK1, PARG, DHFR, ARSA, TK1, TPP1, CTSB, IDH2, SAFB2, CTDSP1, CPT2, MCM10, GPC1, RECK, GCDH, LCN2, GNE, TPO, KLK3, UGT2B15, CAPN1, ALK, PHGDH, PDIA2, GALC,
PLCB1, DCN, AGL, NCOA3, B3GALT5, RDH10, MIF, TMLHE, TERF2, ALDH3A1, PRDX2, NBN, PRKAA2, PLA2G1B, IDS, NAGK, TGM5, CDA, TAC1, TKTL1, GPX1, CFTR, SRC, NEU1, CD34,
SIRT6, CASP7, TNKS, BCL6, SOAT1, NUDT9, TET2, PON1, PLAUR, SIGLEC9, VHL, ESCO1, MAT2A, CANT1, PDE8A, MTMR14, LVRN, CD1B, DNM1, TERT, ACAD8, NFKB1, CYP1A2, PNP, EPAS1,
ACP1, SRD5A2, FHIT, MAPK8IP1, IDO1, GAD1, IL32, PRDX6, PLA2G6, MAS1, NME1, PTPN3, UBXN1, KLK6, GK, CAT, MSRB3, PEPD, GCLC, MMP2, TRNT1, CYP1B1, PTPN18, PDE8B, PRKAR1A,
CYP2B6, USB1, PORCN, ALPL, MASP2, SERPINB7, ST3GAL1, UGT2B7, RELA, PCSK2, CYP21A2, CSK, PLD2, DAPK1, GLUD1, CYP19A1, HDLC3, NDUFS2, SIRT2, PI4KA, PDE4A, LPCAT2, GAPDH, ITGAM, IMPDH1,
CASP1, LOXL1, AMY1A, ENPP1, EGLN1, DHCR7, F10, BAX, UBE2W, PRMT1, CBS, GSTT1, MYL7, SIRT4, GARS1, ELANE, ZDHHC17, PRKDC, AKR1C1, KDM8, IL1B, PGF, ALDH2, SDHA, LCT,
CPN1, CCR5, ANPEP, LYZ, SDHB, PLA2G4A, ACADS, TRD, KLK4, APOE, CHST8, ATAT1, AKT1, PTPN2, DHODH, CDK5, NT5E, PSEN1, GAPDHS, CCL4, TP53, LIMD1, POLQ, PIK3CG, BACE2,
MTOR, MORC2, SMG5, CRYZ, PIK3R1, SDHD, MGMT, ELOVL4, CASP2, DDC, APOBEC3G, OARD1, NUDT1, PTGS1, AGPAT5, SRD5A1, SULT1A1, HMGCR, MBTPS1, SMPD1, PARK7, ERO1B, AIFM1, LPL, AGPAT2,
SOD3, RAD50, G6PD, PLCG1, TKT, KRT18, SAMHD1, HDAC8, PIR, GALE, CRYAB, G6PC3, GSTM1, TNFSF10, BRCA1, IGHMBP2, NAGA, HPSE, H6PD, PRPF4, HMOX1, NOSIP, FKBP1A, TGM7, ADAM12,
GDNF, PAK1, BCL2, HSD11B1, ADAM33, DGKB, AGT, GFPT1, CHD4, POLB, ADAMTS13, POR, DHX36, ARAP1, PRKCA, CFB, ALOX12, MGAT1, CKM, PLEC, SOD1, RAC1, TRA, BAG1, POMT2,
BRIP1, CCL2, FGF2, SPARC, ALOX15, CXCL8, MAT1A, CTSS, ADARB1, MYH10, SUMO1, SRMS, MAPT, VEGFA, CYP2E1, RNF7, RIGI, NMNAT1, OPTC, NOX5, SULF2, RRM1, ACO2, ALDH1L2, IL1A,
CD80, HIF1A, RUNX2, CIAO1, TXNDC17, DIO1, RECQL, MPO, APP, COMT, SACM1L, FURIN, AOC3, HINT1, DPYSL3, HBB, IDH1, ESR1, AGPAT3, OTC, NQO2, MMP9, CYP3A7, IDH3B, POMT1,
APEX1, PIN1, FAP, CYP2A6, BRAP, DOK1, PRKCD, CTSC, IL2, DCLRE1C, MMP1, ANG, CASP3, KMT2A, LNPEP, BACE1, TGM2, GSK3B, NOTCH2, ACE2, EZH2, MMP14, TXNRD1, CTSK, HYAL1,
POT1, ENPP2, CYP27B1, SOS1, UNG, MEST, CARM1, PAK2, TOR1A, PTGS2, MRE11, NQO1, TOP1, XRCC5, GSTP1, GCH1, NCAM1, TP73, DPP9, ENOX1, POMGNT1, WRN, SAFB, PYGM, ICAM1,
KMT5A, ACHE, GAA, MASP1, PLD1, OLR1, SERPINF2, PLAGL2, HTT, ACAD9, PLOD2, FADS1, CTSL, PMM2, GAD2, CBR3, TERF1, TOP2A, UGT1A1, GPI, DNASE2, ERAP1, CASP8, GZMB, F9,
ATIC, PRTN3, PTEN, BCOR, CYP2C9, PSAT1, LRRK2, CHST4, GCLM, SPAST, CDC25A, UCHL3, KLK14, ERBB2, AICDA, PLA2G4C, TP53I3, CSNK2A1, ATG3, DAG1, CD38, DIO2, RSAD2, DYSF, APC,
XRCC6, CYP3A4, PARP14, CYP2D6, UBE2I, MIR125B1, CDKN1A, TYMP, AK5, GCKR, MMP13, PAFAH1B1, GBA1, NOS3, KDM1A, USP37, FH, AS3MT, H3-3A, DPP4, LOXL2, COL1A1, DNM1L, PPIA, PARP1,
GDF15, CYBB, NPM1, WDR5, CSGALNACT1, MMP26, HNMT, RNASE1, MACROH2A1, CYP26A1, SOD2, B3GALT4, PXDN, ACADM, PRMT3, NAMPT, GCK, ASPA, NAA10, ACD, RNASEL, RACK1, GLUL, PPIB, DHRS3,
JMJD6, PRPS1, ARSB, CBX4, MYH14, F2
